Organism: Homo sapiens
Source: Human Phenotype Ontology gene annotations

Genes with this phenotype in their diseases (16):
- IFIH1 (interferon induced with helicase C domain 1): Singleton-Merten syndrome 1 (OMIM:182250, 16/19)
- RIGI (RNA sensor RIG-I): Singleton-Merten syndrome 2 (OMIM:616298, 8/8)
- MTX2 (metaxin 2): mandibuloacral dysplasia progeroid syndrome (OMIM:619127, 3/7)
- ASAH1 (N-acylsphingosine amidohydrolase 1): Farber lipogranulomatosis (OMIM:228000, 1/1)
- KIF1A (kinesin family member 1A): neuropathy, hereditary sensory and autonomic, type 2A (OMIM:201300)
- CTSC (cathepsin C): Haim-Munk syndrome (OMIM:245010); Haim-Munk syndrome (ORPHA:2342, frequent)
- SCN9A (sodium voltage-gated channel alpha subunit 9): neuropathy, hereditary sensory and autonomic, type 2A (OMIM:201300)
- FLNA (filamin A): Melnick-Needles syndrome (OMIM:309350); Melnick-Needles syndrome (ORPHA:2484, frequent)
- COL3A1 (collagen type III alpha 1 chain): autosomal dominant Ehlers-Danlos syndrome, vascular type (OMIM:130050)
- ATL3 (atlastin GTPase 3): neuropathy, hereditary sensory, type 1F (OMIM:615632)
- LMNA (lamin A/C): Autosomal semi-dominant severe lipodystrophic laminopathy (ORPHA:280365, frequent); Atypical Werner syndrome (ORPHA:79474, very frequent)
- RETREG1 (reticulophagy regulator 1): neuropathy, hereditary sensory and autonomic, type 2A (OMIM:201300); neuropathy, hereditary sensory and autonomic, type 2B (OMIM:613115)
- HPGD (15-hydroxyprostaglandin dehydrogenase): hypertrophic osteoarthropathy, primary, autosomal recessive, 1 (OMIM:259100)
- WNK1 (WNK lysine deficient protein kinase 1): neuropathy, hereditary sensory and autonomic, type 2A (OMIM:201300)
- NOTCH2 (notch receptor 2): acroosteolysis dominant type (OMIM:102500)
- DDR2 (discoidin domain receptor tyrosine kinase 2): warburg-cinotti syndrome (OMIM:618175, 3/5)

Further genes annotated to more specific terms (4):
BANF1 CTSK PDGFRB ZMPSTE24

Phenotype: Osteolytic defects of the phalanges of the hand
Dissolution or degeneration of bone tissue of the phalanges of the hand.
Identifier: HP:0009771
Synonyms: Acro-osteolysis; Acroosteolysis; Breakdown of small bones of fingers
Parent terms: is a Abnormal finger phalanx morphology; is a Osteolytic defects of the hand bones
Child terms with annotated genes: Osteolytic defects of the distal phalanges of the hand (5)
